Organism: Homo sapiens
Source: Harmonizome dataset CCLE Cell Line Gene Expression Profiles
Set type: cell line
Association: gene-cell line associations by differential expression of gene across cell lines
Measurement: gene expression by microarray

High expression (570):
ABCC6 CNTN6 SLCO4C1 SLC28A1 ACOT11 LRRC19 UBE2U SLC22A11 SLC17A3 KANSL1L ZNF395 TPK1 CERS1 DGCR5 PPIP5K2 PALS2 GALNT11 GNPDA1 CRYAB FAHD1 MVK ADAM7 BHMT2 LRP2 SLC6A11
GUCA1C ASB10 PHKA2 C10orf62 SLC25A10 RELN RIT1 CC2D1B ECI1 CRCP NEU1 LOC100133461 HNF4G AGXT2 RUFY3 NSDHL DCDC1 C5orf24 SLC22A12 FAM162A HGD TMEM250 MIR3936HG ABCC2 SLC3A1
SLC22A5 LOC389332 CLTRN C8orf74 ADAMTS9-AS1 RIDA LYZL6 MMAB SPATC1 ALDH8A1 LOC100287576 COX15 SLC38A6 KCP C22orf31 RAB40B MAPK12 ALDH1L1 MPC2 LOC100507537 ZAN AMER1 UCK1 MAP3K10 STUM
TBC1D9B CREB5 PGLYRP1 ACE2 MIOX SLC6A13 SARDH NEFL UNKL SLC4A4 EHHADH MOGAT1 POM121L12 NOVA2 PKP4 CLCNKB IL27 SLC23A1 ERVV-1 AKR1B10 HARS2 NUP210P1 FMO1 NR1H4 ACSM5
TXN OR2C1 DOC2A ABCB6 LACTB2 SPDYE1 PPFIA4 HSDL2 HDAC3 CSPP1 ACMSD SLC26A1 SMG5 TMCC1 KBTBD11 DKKL1 HPN ANK3 KLHDC7A FERD3L IMPA2 SLC22A7 LOC100507403 DKFZP434A062 PGK1
PRKAA2 TPI1 PLK5 FOXP3 LOC255654 ADGRB1 FLVCR1 UAP1L1 LOC100130872 SAMD11 TMT1B PLIN2 FAM149A CAPN10 SPEM1 PPARGC1A NHERF4 DBH-AS1 BICDL1 SLC6A12 TBC1D21 SLC17A2 KCNE4 GLIS2 RAX
PRR35 APOL1 MED7 KPNB1 GABRR2 POR HSF4 STK32B TERF1 IL36A ALDH1A1 STPG3 NR0B1 MRRF FBXO17 SMTNL2 LOC401317 UGT2A3 C2CD4C HDAC10 GRIN1 ENTR1 RTEL1-TNFRSF6B SHMT1 CAMKK1
OPRD1 ZNF587 PPP2CA GPT PPP1R37 ANKS3 TSKU PCSK5 OCIAD2 GRB14 APOA5 MIR1-1HG SQSTM1 LINC00308 RNF14 AQP7 SLC5A8 SLC17A1 GAL3ST1 DSCR4 ESPNL CTRB2 AFG3L2 ERICH1 OPN1SW
NEUROG1 LOC100506813 SLC5A5 DYNLL1 PRELID1 NYX PARD3 SLC6A8 PHYH EBP ZNF320 DMGDH SLC12A7 C11orf42 GALR3 LMAN2 SLC6A5 NTSR2 CXCR1 HAUS6 UGDH DRD3 QRFPR EVC GAPVD1
CCDC150 SCRT1 OPTC ADM2 ZBTB40 CDHR2 TSPAN2 TRPC3 NCS1 EVX1 KLK14 HHLA1 GNRH2 NIT2 SFXN1 CRYGC AKR1B1 ASMTL-AS1 ARMC1 FAM53C GAL3ST2 DSCR10 PATJ PRR34 EPB41L4A
LOC100506175 CFAP107 UGT1A6 ADIG AKR1C1 NDUFA8 UCN3 PNCK NDRG1 CAPZA2 TRUB2 LINC00445 LOC100507560 RHOT2 PGP HSPB2 CHRNG MSC GLYATL1 FTCD PRODH2 PFKFB3 DNAAF6 MSANTD1 RPAP1
TMEM174 FAM181A-AS1 HK2 PROSER3 GLRA2 CA2 DBI IL25 ZNF462 GOLGA6L2 PLEKHA5 RRAGA FAM9B VKORC1 ASPNAT HCG9 CWC25 WDR73 SEMA6A GP9 LOC100132735 GPR135 LEPROTL1 RBP5 GCGR
EXOC3L1 IL34 PCDHA10 SUGP2 C1QL1 CLCN7 ASPA CAV3 HMOX1 MYLK2 AMBP CYP27A1 CIMAP1D MED22 DRICH1 LRP8 RARRES2 TEFM LMTK1 APOL2 PPP1R9A SHISA9 HSPA12B CACNG1 AVPR1B
SLC41A2 KRT85 KCNJ5 NDOR1 UQCC4 HINT1 FAM13B GPD1 EPX OR1I1 EPCIP ZNF843 DNAH11 LGI4 RBPMS SPINT3 BARHL1 CMPK1 PRR5 PTH2 DIO1 GPIHBP1 C3orf85 BICC1 EPO
SERPINF2 CCL21 CIROZ DCAF6 KHDC3L AGRP FANCC TMEM37 C1QB SLC25A1 CA12 ART1 QPRT KCNQ1DN FDPS CCDC197 ANKRD30BL LGALS2 SLC35E2A MAFG SLC51B LIM2 PGBD5 UROC1 POMT1
CRYBA4 BKGD GK LINC01599 TMEM184A ZBED10P GDF2 LINC00466 TMEM74B SDS FAM99B BFAR KIF21A SLC16A4 ZNF446 NOXA1 MYL3 RABL6 MICAL3 APOL5 ARL6IP1 SLC38A7 CHST13 PCNX3 MGST1
AP5Z1 HMGXB3 SHTN1 BNIP3 LOC339807 LZTS2 MRPL28 SLC7A7 COL20A1 ATP5PF LRRC43 FLT4 TMEM239 APLN OSGIN1 AQP9 GBE1 OR2H1 SLFNL1 PPY COX7C COL27A1 NPC1L1 OPN4 KRTAP11-1
LOC100288123 EFHB SOX3 SFTPC INPP5E PRG3 GRIK1-AS1 SLC7A9 C5orf15 RP9P DUOXA2 POU5F1P3 SPP1 ZACN TFAM C14orf180 IGHMBP2 NCKAP1 HBM PTGR1 CCDC60 ABCB1 SFPQ SH3BP2 UXS1
LINC00482 PAQR9 TTC12 PTCHD1 AK4 HSPA9 AMDHD2 SUPT5H MIF BNIP3L ARRDC1-AS1 KSR1 CYP2A7 PHOX2A AHCYL1 LOC100507391 INSL6 ANKRD24 ANGPTL7 DIPK2A F11 PHLDB1 ZNF189 HOGA1 B3GNT6
AIFM1 CUBN PSPN CFAP73 NFAM1 BOD1 RLIG1 HNF1A ATP6V1C1 NQO2 YWHAH PGLYRP2 RRAGD PLIN4 TBC1D14 OGFRL1 RETREG2 PSD RASEF ABHD16B TNFAIP6 PKLR OBP2A SUCNR1 C2CD4B
HAAO EGLN1 ASB15 LOC729970 PGRMC1 RBM12B LOC100422737 RPL23 DOLPP1 ITM2B GALNT9 WDFY3 AQP11 AMZ1 ZNF837 RGS14 OR1F1 FSHB PROZ TMEM60 IGLV3-10 KLF15 PPP1R16A COQ9 C20orf181
LOC100505570 SLC5A11 SLC31A1 CCKAR TTYH3 FNIP1 DCPS CEACAM4 LOC284798 CYRIB ZC3HC1 TPSG1 SLC5A2 VLDLR SLC38A4 OXER1 IGFN1 SYCN BIVM ZNF414 NDUFB3 PKN3 NEU3 ELOC ZC3HAV1L
NXNL1 TIMD4 EPDR1 RRS1 ASPH HK3 XAGE3 TBC1D29P NFIA GZMM ELANE MPPED1 LOC100506571 LINC00304 UTP20 IL3 CRTC1 GIGYF1 LAMTOR5 CHERP

Low expression (283):
CCDC25, ACAT2, VIPAS39, TMBIM1, ALKBH1, PLCD1, POLR3GL, STX5, DYM, RXRB, INPP5F, PRMT9, CREB3L4, ASB7, H2BC7, C17orf100, DDB2, SPAM1, SLC35D4, RANBP9, VPS33B, COMMD1, RNF133, TTTY15, SEL1L,
STAG3, H2AC15, FTSJ1, GPD2, LOC400099, CDC42SE1, GLRX5, STK38L, SHKBP1, IER5, AKAP13, REL, IRAK1BP1, SNW1, LRRC41, PCYOX1L, DDX50, LRRC72, FBXO33, KIAA1328, PER2, RANGRF, PAPOLG, TMEM214, SMURF2,
UBALD2, ZDHHC4, H2BC12, ABI3BP, AHSA1, PCGF1, KLHL26, RAD17, TCP11L1, FAM53A, SLC68A1, LINC00294, TINF2, SLC25A5-AS1, INTS12, PEX11B, ETV6, H1-0, HMG20B, SPATA7, CCDC158, LAGE3, H3-3B, FRAT1, LOC100130992,
TEP1, ATXN3, SNX18, TPRG1, PEX14, FKBP1B, MOSPD3, RTTN, ADAM6, STPG1, CKAP2L, DOHH, TRAPPC1, GPR19, NXF1, IER2, MAML3, GPCPD1, BBLN, C19orf81, NSAP11, PLXDC1, CAPSL, GNAI2, LCOR,
SCPEP1, VPS52, GOLGA5, MRPL16, ZDHHC11, QNG1, CCDC126, APCDD1, C1orf56, MYD88, SNAP29, SCGB2A2, GPATCH2L, AAAS, WDR70, MAD1L1, PITPNC1, LRRC28, CSNK2A2, SHROOM1, PRICKLE3, FOLR2, CLPP, CYYR1, SDHC,
LRRK1, ZNF24, LRRC8C-DT, SALL2, F8, NAGA, ANKRA2, JARID2, DRAP1, MEIG1, GFM2, ZNF2, PRKCSH, AAMDC, C3orf18, UBA1, GPATCH11, FUT8, SFTA3, ASCC3, POGLUT1, ZNF575, ALKBH2, PLA2G4C, ZNF331,
H2BC9, SPATA42, USP5, ENKD1, PPP4R3B, CNST, ATG2B, KBTBD7, FYTTD1, UBE2L6, PRDX2, WDR25, EXOSC10, IDE, CFL1, TMEM168, SLC4A1AP, LRRC63, ZNF155, DHPS, RGS7, VPS33A, ITPK1-AS1, ALDH6A1, ARK2N,
WNT11, PIGM, GUSBP11, C18ORF21, IRF3, GATC, FAM149B1, CCDC125, DNAJC24, PSG11, TRAV36DV7, NDE1, GRK5, LOC100506071, RPUSD3, HNRNPUL2, ZNF583, COG7, LMAN1, UBR2, CXCL13, SMARCB1, SHC4, RASA2, POC5,
ATP23, TTC31, IRF2BPL, R3HDM4, MED12, USP34, PABIR3, STAMBP, CCDC184, YWHAE, LOC100507217, NTHL1, CAMTA2, APPL2, CRISP3, MVB12A, BANF1, INPP4A, ERICH3, TAFA2, CDH10, GALC, ANKRD36BP2, PRPSAP1, ATG13,
CYP51A1, ILK, TP53INP1, ZNF436, TXNL1, TNKS2, PDE4DIP, CD69, AP4B1, UBR7, MANSC1, SH2D4B, ZFP1, SIRAL2, LAIR2, SLC51A, ZNF385A, KISS1R, STRN4, LINS1, ELSPBP1, FMO2, PPT2, FAM218A, DCLRE1C,
CPA4, MAGI2-AS3, TPM3, MMP3, ACOT4, SMAP2, EHBP1, MYDGF, PPM1N, B3GALNT2, ZNF185, PLK1, NSD1, NCOA3, SIDT1, C1orf52, SH3BGRL3, SELL, ERC2-IT1, GTF2B, PEX7, DGKA, MKRN2, HSPBAP1, MOB2,
CGRRF1, MIA3, LOC400620, EIF2B4, DICER1, ULK1, STN1, PAPOLA

Set: UMRC2
cell line derived from kidney (Cancer Cell Line Encyclopedia)
